Metabolic disorders of biological oxidation enzymes
Homo sapiens, Harmonizome dataset Reactome Pathways 2024

Link: https://reactome.org/PathwayBrowser/#/R-HSA-5579029
Set type: pathway
Association: protein-pathway associations from curated pathways
Measurement: association by literature curation

Genes (34):
- ACY1 (aminoacylase 1)
- AHCY (adenosylhomocysteinase)
- CYP11A1 (cytochrome P450 family 11 subfamily A member 1)
- CYP11B1 (cytochrome P450 family 11 subfamily B member 1)
- CYP11B2 (cytochrome P450 family 11 subfamily B member 2)
- CYP17A1 (cytochrome P450 family 17 subfamily A member 1)
- CYP19A1 (cytochrome P450 family 19 subfamily A member 1)
- CYP1B1 (cytochrome P450 family 1 subfamily B member 1)
- CYP21A2 (cytochrome P450 family 21 subfamily A member 2)
- CYP24A1 (cytochrome P450 family 24 subfamily A member 1)
- CYP26B1 (cytochrome P450 family 26 subfamily B member 1)
- CYP26C1 (cytochrome P450 family 26 subfamily C member 1)
- CYP27A1 (cytochrome P450 family 27 subfamily A member 1)
- CYP27B1 (cytochrome P450 family 27 subfamily B member 1)
- CYP2R1 (cytochrome P450 family 2 subfamily R member 1)
- CYP2U1 (cytochrome P450 family 2 subfamily U member 1)
- CYP4F22 (cytochrome P450 family 4 subfamily F member 22)
- CYP7B1 (cytochrome P450 family 7 subfamily B member 1)
- FDX1 (ferredoxin 1)
- FDX2 (ferredoxin 2)
- FDXR (ferredoxin reductase)
- FMO3 (flavin containing dimethylaniline monoxygenase 3)
- GCLC (glutamate-cysteine ligase catalytic subunit)
- GCLM (glutamate-cysteine ligase modifier subunit)
- GGT1 (gamma-glutamyltransferase 1)
- GSS (glutathione synthetase)
- MAOA (monoamine oxidase A)
- MAT1A (methionine adenosyltransferase 1A)
- OPLAH (5-oxoprolinase, ATP-hydrolysing)
- SLC35D1 (solute carrier family 35 member D1)
- TBXAS1 (thromboxane A synthase 1)
- TPMT (thiopurine S-methyltransferase)
- UGT1A1 (UDP glucuronosyltransferase family 1 member A1)
- UGT1A4 (UDP glucuronosyltransferase family 1 member A4)
